Organism: Homo sapiens
Source: miEAA, miRTarBase mature

microRNAs (88):
hsa-miR-9-3p, hsa-miR-548au-5p, hsa-miR-548ae-5p, hsa-miR-4804-3p, hsa-miR-6512-3p, hsa-miR-1224-3p, hsa-miR-548o-5p, hsa-miR-28-5p, hsa-miR-548am-5p, hsa-miR-939-3p, hsa-miR-548w, hsa-miR-3163, hsa-miR-548as-5p, hsa-miR-3915, hsa-miR-548ay-5p, hsa-miR-196a-3p, hsa-miR-548i, hsa-miR-548c-5p, hsa-miR-559, hsa-miR-6791-3p, hsa-miR-5193, hsa-miR-3672, hsa-miR-548bb-5p, hsa-miR-1285-3p, hsa-miR-3187-5p,
hsa-miR-548y, hsa-miR-4635, hsa-miR-4786-5p, hsa-miR-548p, hsa-miR-548d-5p, hsa-miR-500a-3p, hsa-miR-548ak, hsa-miR-548ar-5p, hsa-miR-7703, hsa-miR-1913, hsa-miR-127-5p, hsa-miR-132-3p, hsa-miR-548ap-5p, hsa-miR-615-3p, hsa-miR-519d-5p, hsa-miR-548j-5p, hsa-miR-612, hsa-miR-335-5p, hsa-miR-3613-3p, hsa-miR-3662, hsa-miR-92a-3p, hsa-miR-767-5p, hsa-miR-548ab, hsa-miR-708-5p, hsa-miR-661,
hsa-miR-4698, hsa-miR-4282, hsa-miR-548b-5p, hsa-miR-6849-3p, hsa-miR-1224-5p, hsa-miR-4793-3p, hsa-miR-4422, hsa-miR-3973, hsa-miR-508-5p, hsa-miR-4689, hsa-miR-548h-5p, hsa-miR-324-3p, hsa-miR-520h, hsa-miR-6860, hsa-miR-18a-3p, hsa-miR-766-3p, hsa-let-7b-5p, hsa-miR-3928-3p, hsa-miR-6829-3p, hsa-miR-6720-5p, hsa-miR-548ad-5p, hsa-miR-769-5p, hsa-miR-4691-5p, hsa-miR-6792-3p, hsa-miR-1468-3p,
hsa-miR-5189-5p, hsa-miR-6835-3p, hsa-miR-6864-3p, hsa-miR-7843-3p, hsa-miR-3907, hsa-miR-3139, hsa-miR-19a-3p, hsa-miR-6858-5p, hsa-miR-520g-3p, hsa-miR-19b-3p, hsa-miR-548aq-5p, hsa-miR-4720-3p, hsa-miR-548a-5p

microRNA set: KLHL11
